Gene set: calcium channel activity (GO:0005262)
Species: Caenorhabditis elegans
Database: WormEnrichr library GO Molecular Function AutoRIF Predicted zscore
Set type: genes predicted for the term from their co-expression with genes already linked to it

Genes (200):
ubc-17, che-12, ptp-3, pitp-1, twk-17, gbb-2, rhgf-1, tag-180, pdfr-1, C03H5.6, unc-64, marc-5, jph-1, egl-8, rab-3, acy-2, ZK265.7, lev-10, pde-1, bug-1, rimb-1, snt-4, rgs-6, fmil-1, tpa-1,
C26D10.6, aexr-3, rga-6, aat-5, twk-43, seb-3, mgl-3, unc-79, pghm-1, kcc-2, H11E01.3, jip-1, gpcp-1, hif-1, unc-25, clip-1, clh-2, npr-3, sbt-1, cal-4, scd-2, nrx-1, T12A7.2, unc-18, frm-3,
tbc-8, nep-21, Y73F8A.5, trp-2, qui-1, sul-2, kcnl-3, dmsr-1, frpr-9, sad-1, amt-3, rbf-1, dmsr-8, plc-1, dyc-1, nhr-1, W05H12.1, tmc-1, npr-2, glc-3, lgc-56, eat-4, cah-6, kin-2, atln-2,
F20D6.8, lim-9, nlp-14, cha-1, lin-14, shk-1, Y54G2A.26, egl-19, srsy-2, unc-80, ida-1, nssp-70, dgk-3, unc-14, syd-1, klp-4, unc-36, DH11.5, mfsd-6, mpz-1, ncx-4, H10E21.5, unc-103, gar-2, prhg-1,
nep-26, T28D6.5, glr-5, cpna-5, trk-1, F10E7.9, ceh-18, cmk-1, sipa-1, F28E10.1, tbc-16, lin-2, glb-25, snt-1, abts-3, tyra-3, dop-2, unc-58, ccb-1, gpa-7, avr-14, nlp-8, cab-1, twk-2, unc-9,
F54G2.1, H01G02.3, daf-5, slo-2, dop-1, T28D6.4, F54E4.3, unc-2, jnk-1, F19C6.3, camt-1, cdka-1, dlk-1, unc-104, acy-1, F21D12.3, unc-7, frm-8, gar-1, pde-4, F32B5.7, lec-3, egl-2, inx-1, dgk-1,
dyn-1, tom-1, egl-21, dop-5, unc-10, rpy-1, nrsn-1, lgc-39, pll-1, unc-13, mec-1, kin-29, trp-1, K05F1.6, ckr-2, dgk-5, lge-1, unc-77, cla-1, sem-4, kcnl-1, T13H5.1, unc-1, aex-3, ZC581.9,
gbb-1, unc-73, unc-31, saeg-1, mgl-2, unc-41, slo-1, glb-24, ptl-1, tax-6, madd-4, sol-1, arcp-1, nep-11, kin-1, ilcr-1, shl-1, unc-43, exp-2, nca-2, olrn-1, cest-19, apt-9, kvs-3, egl-10
